Gene list: erk12
Species: Homo sapiens
Database: Harmonizome dataset GeneRIF Biological Term Annotations
Set type: biological term
Association: gene-biological term associations from literature-supported statements describing functions of genes
Measurement: association by literature curation

Genes (562):
ABCA1, ABCB1, ABCG2, ABL1, ACACA, ACKR1, ACO1, ACTA1, ACTC1, ADAM15, ADIPOQ, ADIPOR1, ADIPOR2, ADORA2A, ADORA2B, ADRA1A, ADRA1B, ADRA2B, ADRB1, ADRB2, ADRB3, AGER, AGTR1, AHR, AHSG,
AKAP13, AKT1, ALOX15, AMOT, ANG, ANGPT2, ANGPT4, ANKS1B, ANO1, ANP32A, ANTXR2, ANXA2, APEX1, APLN, APLNR, APLP2, APOA1, APOBEC3G, APOD, APOH, AR, AREG, ARF1, ARF6, ARHGAP4,
ARHGEF2, ARRB1, ARRB2, ASIC3, ATF2, ATF3, BACH1, BAD, BAX, BCL2, BCL2L1, BCL2L11, BDKRB2, BIK, BIRC3, BIRC5, BMP2, BMP4, BRAF, BRCA1, BSG, C3, C3AR1, C5, C5AR2,
CACUL1, CACYBP, CALHM1, CALR, CAMP, CASP3, CASP7, CASP8, CASP9, CASR, CAT, CAV1, CCDC134, CCL1, CCL2, CCL20, CCL21, CCL23, CCN2, CCN4, CCNB1, CCND1, CCND3, CCR1, CCR2,
CCR5, CCR7, CD2, CD200R1, CD24, CD40, CD44, CDC25C, CDC42, CDCA7L, CDH1, CDK1, CDK5R1, CDKN1A, CDX2, CEBPB, CGB3, CHI3L1, CHI3L2, CHRM1, CHRM3, CIAPIN1, CIRBP, CLU, CMIP,
CNR1, CNR2, COL1A1, CRH, CRHR1, CRP, CRYAB, CSF2, CTH, CTNNB1, CTTN, CUL4A, CXCL1, CXCL12, CXCL13, CXCL5, CXCL8, CXCR2, CXCR4, CYBB, CYP24A1, CYP2J2, CYP4Z1, CYTH2, DAB2,
DAPK1, DEFB103B, DGKZ, DLG1, DNM2, DOCK2, DRD1, DUSP1, DUSP6, DUSP9, EDN1, EDNRA, EFNA1, EGF, EGFR, EGR1, EIF4E, EIF4EBP1, ELK1, ELL3, ENO1, EPHB2, EPX, ERBB2, ESR1,
ETS1, ETS2, EZR, F2, F2R, F2RL1, F2RL2, F3, F7, FAS, FCER2, FFAR1, FFAR2, FFAR3, FGA, FGF2, FGF23, FGF7, FGFR2, FGFR3, FOS, FOSL1, FPR1, FSHR, GAB2,
GABBR1, GAP43, GAS6, GAST, GCG, GFRA2, GGPS1, GHRL, GHSR, GIT1, GLI1, GLIPR2, GLP2R, GNAI2, GNAO1, GNAQ, GNAS, GNE, GPC3, GPER1, GPR4, GRB2, GRK2, GRM1, GRM3,
GSK3B, GSTO1, H19, HBEGF, HCAR2, HCRTR2, HGF, HIF1A, HMGB1, HMGCR, HMMR, HMOX1, HRAS, HRH1, HRH2, HSD11B2, HSF1, HSPA1A, HSPB1, HTATIP2, HUWE1, ICAM1, ICAM4, ID1, IGF1,
IGF1R, IGF2, IGF2BP2, IGF2R, IGFBP3, IKBKG, IL15, IL17A, IL17F, IL17RA, IL17RC, IL1B, IL2, IL21, IL22, IL22RA1, IL24, IL33, IL5, IL6, INS, IQGAP1, IRF3, IRS1, IRS2,
ITCH, ITGA2B, ITGA3, ITGA4, ITGA5, ITGAL, ITGB1, ITGB3, ITGB4, ITSN1, JAK1, JAK2, JUN, KCNH2, KCNN4, KDM2A, KDR, KHDRBS1, KIF2A, KIF2C, KISS1R, KITLG, KLK1, KLK2, KLK4,
KLRK1, KRAS, KSR1, LCK, LEP, LEPR, LGALS1, LGALS3, LGALS9, LHCGR, LMNA, LRP1, LRP2, LRP6, LYN, MAP2K1, MAP2K2, MAP2K4, MAP2K5, MAP2K7, MAP3K1, MAP3K2, MAP3K8, MAPK1, MAPK11,
MAPK13, MAPK14, MAPK3, MAPK7, MAPK8, MAPK9, MC4R, MC5R, MCL1, MDM2, MEP1A, MET, MIB1, MIF, MIR126, MIR136, MIR145, MIR155, MIR20B, MIR21, MIR494, MIR7-1, MISO1, MITF, MKNK1,
MMP1, MMP14, MMP2, MMP9, MRTFA, MTNR1A, MTOR, MUC1, MUC5B, MVK, MYB, MYC, MYD88, MYLK, MYOC, MYOCD, NAMPT, NCF1C, NCK1, NCS1, NFAT5, NFE2L2, NFKB1, NFKBIA, NGFR,
NOS1, NOS3, NOTCH1, NOX4, NR0B2, NR1I3, NR4A1, NR4A2, NRAS, NRTN, NTRK1, NUDC, OSBP, OSM, OXTR, P2RY2, PABPC1, PAK1, PARK7, PARP1, PDGFB, PDGFRA, PDGFRB, PEA15, PEBP1,
PFKP, PHOX2A, PIGF, PIGR, PIK3CA, PIK3CG, PKHD1, PLA2G4A, PLAT, PLAU, PLAUR, PLCD1, PLCG1, PLD1, PLD2, PLG, POU5F1, PPARA, PPARG, PPIA, PPP2R1A, PPP2R2A, PRDM1, PRKACA, PRKCA,
PRKCB, PRKCD, PRKCE, PRKCQ, PRKCZ, PRMT5, PROC, PROCR, PROS1, PRSS50, PTEN, PTGER2, PTGER4, PTGFR, PTGS2, PTH1R, PTHLH, PTK2, PTK2B, PTP4A1, PTPA, PTPN1, PTPN11, PTPRE, PTPRG,
PTPRJ, PTPRK, RAB7A, RAC1, RAD51, RAF1, RAPGEF3, RASSF1, RBP4, RECK, RELA, RET, RETN, RHOA, RHOU, ROCK1, ROS1, RPS6KA1, RPS6KA5, RPS6KB1, RSPH3, RUNX2, S100A4, S100A9, S100B,
S1PR1, S1PR3, SAA1, SEMA5A, SERPINE1, SERPINF1, SHC1, SHOC2, SIRPA, SIRPB2, SIRT2, SIRT6, SLC12A2, SLC26A3, SLC28A3, SLC2A1, SLC8A1, SLC9A1, SLC9A2, SMAD2, SMAD3, SNAI1, SNAI2, SOCS3, SOD2,
SP1, SP7, SPHK1, SPP1, SPRED1, SPRY2, SRC, SRCIN1, SRF, SRP72, SRPK1, STAB2, STAM, STAT1, STAT3, STIM1, STYX, TACR1, TARDBP, TCIM, TFAM, TFPI, TGFB1, TGFBR1, TGFBR2,
THBS1, TICAM1, TIMP1, TLR2, TLR4, TLR5, TNF, TNFRSF11B, TNFRSF13B, TNFRSF6B, TNFSF10, TNFSF11, TNFSF13, TNFSF13B, TNFSF9, TOB1, TP53, TRAPPC4, TRPC6, TSLP, TWIST1, TXN, TXN2, TXNIP, UHRF1,
USF2, VCAM1, VCAN, VEGFA, VEGFB, VTCN1, VTN, WNK2, WNT3A, WNT5A, YWHAG, YWHAZ
